# GUA codon-amino acid adaptor activity

Organism: Candida albicans SC5314
Source: Gene Ontology annotations
Aspect: molecular function
Evidence codes: ISM sequence model; ISS sequence or structural similarity

A triplet codon-amino acid adaptor activity that recognizes a GUA codon.

Genes annotated directly (2):
- tV(UAC)1 (tRNA-Val): enables, ISM PMID:9023104
- tV(UAC)2mt: enables, ISM PMID:9023104; ISS PMID:15449175

Identifier: GO:0033451
Synonyms: GTA codon-amino acid adaptor activity
Parent terms: is a triplet codon-amino acid adaptor activity
